Organism: Xenopus tropicalis
Source: Xenbase phenotype annotations

Genes whose perturbation gives this phenotype (1):
- tbx4 (T-box 4): CRISPR PMID:31761294

Phenotype: abnormal joint region morphology
Any unspecified morphological anomaly of the joint region, such as, for example, abnormal shape or colour.
Identifier: XPO:0102832
Synonyms: abnormal morphology of joint region
